# PD230330

Organism: Homo sapiens
Source: Probes & Drugs

Targets (4):
- MAPK1 (mitogen-activated protein kinase 1): biochemical pActivity 4.5
- AMPC: biochemical pActivity 6.5
- POLB (DNA polymerase beta): biochemical pActivity 4.1
- TSHR (thyroid stimulating hormone receptor): biochemical pActivity 5.2
